lipid hydroxylation
Canis lupus familiaris, Gene Ontology annotations

The covalent attachment of a hydroxyl group to one or more fatty acids in a lipid.

Identifier: GO:0002933
Parent terms: is a lipid modification
Aspect: biological process
Evidence codes: IEA electronic annotation

Genes annotated directly (2):
- CYP2E1 (cytochrome P450 family 2 subfamily E member 1): involved in, IEA
- CYP1A1 (cytochrome P450 family 1 subfamily A member 1): involved in, IEA
